Relations of Homo sapiens SDHAF3 in curated interaction databases, through Pathway Commons

SDHAF3 interacts with AARS2 (BioGRID) [PMID 34079125]; ACP6 (BioGRID) [PMID 27499296]; ATP5PF (BioGRID) [PMID 27499296]; AUH (BioGRID) [PMID 32877691]; BOLA3 (BioGRID) [PMID 27499296]; C1QBP (BioGRID) [PMID 27499296, 32877691]; CLPP (BioGRID) [PMID 31056398, 32628020]; COX8A (BioGRID) [PMID 34079125]; CS (BioGRID) [PMID 34079125]; ECH1 (BioGRID) [PMID 27499296]; GATD3 (BioGRID) [PMID 32877691]; GFM1 (BioGRID) [PMID 32877691]; GLRX5 (BioGRID) [PMID 27499296]; GOLPH3 (BioGRID) [PMID 27499296]; HINT2 (BioGRID) [PMID 32877691]; HNF4A (BIND) [PMID 14988562]; LRPPRC (BioGRID) [PMID 32877691]; MDH2 (BioGRID) [PMID 32877691]; METTL17 (BioGRID) [PMID 32877691]; MTRES1 (BioGRID) [PMID 32877691]; MTRF1 (BioGRID) [PMID 32877691]; MTRF1L (BioGRID) [PMID 32877691]; NDUFAB1 (IntAct/BioGRID) [PMID 26186194, 27499296, 28514442, 33961781]; PDHA1 (BioGRID) [PMID 34079125]; PMPCA (BioGRID) [PMID 27499296, 32877691].
SDHAF3 interacts with S100A2 (BioGRID) [PMID 33961781]; SDHA (IntAct/BioGRID) [PMID 28514442, 33961781]; SDHAF4 (IntAct/BioGRID) [PMID 26186194, 28514442, 33961781]; SDHB (IntAct/BioGRID) [PMID 27499296, 28514442, 33961781]; TBRG4 (BioGRID) [PMID 32877691]; TRAP1 (BioGRID) [PMID 34079125]; TRUB2 (BioGRID) [PMID 32877691]; TSFM (BioGRID) [PMID 32877691]; ZRANB1 (BioGRID) [PMID 35944360].